Set: REACTOME_G1_S_DNA_DAMAGE_CHECKPOINTS
Species: Homo sapiens
Database: MSigDB 2026.2.Hs, Reactome pathways
Description: G1/S DNA Damage Checkpoints
Exact source: R-HSA-69615

Members (67):
PSMD13, FBXW11, PLK3, CHEK2, PHF20, NEK11, CDKN1B, CDC25A, PSMD1, ZNF385A, UBC, CSNK1E, ATM, CHEK1, RPS27A, PSMC6, PSMA2, PSMB4, CDK2, PSMB5, MAPK14, PSMA3, PSMD12, PSMA7, PCBP4,
PSMB2, PSMD2, PSMD6, MDM4, BTRC, PSMD7, COP1, UBA52, CCNA2, CCNA1, PSMC3, PSMC4, PSMC2, TP53, PSMA5, PSMA1, CCNE1, PSMB7, RBX1, PSMC1, MDM2, PSMD11, PSMD8, CDKN1A, PSMB3,
CCNE2, PSMA6, GSK3B, UBB, CDKN2A, CSNK1A1, PSMD14, SEM1, PSMB1, CUL1, PSMB6, PSMD3, ADRM1, SKP1, PSMA4, MAPK11, PSMC5
